Organism: Danio rerio
Source: Alliance of Genome Resources disease annotations
Evidence codes: IEA electronic annotation

Associated genes (5):
- fmoda (fibromodulin a): marker via orthology, IEA based on FMOD (Hsa)
- fmodb (fibromodulin b): marker via orthology, IEA based on FMOD (Hsa)
- il6 (interleukin 6 (interferon, beta 2)): marker via orthology, IEA based on IL6 (Hsa)
- vegfaa (vascular endothelial growth factor Aa): marker via orthology, IEA based on VEGFA (Hsa)
- vegfab (vascular endothelial growth factor Ab): marker via orthology, IEA based on VEGFA (Hsa)

Disease: gingivitis
Inflammation of gum tissue (GINGIVA) without loss of connective tissue.
Identifier: DOID:3087
Synonyms: acute gingivitis; chronic gingivitis; Gingivitides
Parent terms: is a gingival disease
